TMPRSS11A (Homo sapiens): relations recorded in curated interaction databases

TMPRSS11A interacts with ACADL (IntAct/BioGRID) [PMID 26186194, 28514442, 33961781]; ACE2 (IntAct/BioGRID) [PMID 19924243, 21068237]; CYRIB (BioGRID) [PMID 33961781]; MYC (IntAct) [PMID 21150319]; PAK4 (IntAct/BioGRID) [PMID 26186194, 28514442, 33961781]; PCDH1 (BioGRID) [PMID 33961781]; PSG3 (IntAct/BioGRID) [PMID 26186194, 28514442, 33961781]; RAB6B (BioGRID) [PMID 33961781]; RSPRY1 (IntAct/BioGRID) [PMID 26186194, 28514442, 33961781]; SERPINB6 (BioGRID) [PMID 26186194]; SRPK2 (BioGRID) [PMID 26167880]; TMEM11 (IntAct/BioGRID) [PMID 26186194, 28514442]; TMEM70 (BioGRID) [PMID 33961781]; ZBTB17 (BioGRID/HPRD) [PMID 15095404].